GO term: fucose metabolic process
Species: Bos taurus
Database: Gene Ontology annotations
Description: The chemical reactions and pathways involving fucose, or 6-deoxygalactose, which has two enantiomers, D-fucose and L-fucose.
Identifier: GO:0006004
Synonyms: fucose metabolism
Parent terms: is a hexose metabolic process
Child terms with annotated genes: L-fucose metabolic process (2)
Aspect: biological process
Evidence codes: IBA biological aspect of ancestor; IEA electronic annotation; ISS sequence or structural similarity

Genes annotated directly (3):
- FUCA1 (alpha-L-fucosidase 1): involved in, IEA; IBA
- FUCA2 (alpha-L-fucosidase 2): involved in, IEA; IBA
- FUOM (fucose mutarotase): involved in, ISS; IBA; IEA

Further genes annotated to more specific terms (2):
FPGT HSD17B14
